# PMC6961210-mmc4.xlsx-Heart DOWN-Ensembl Gene ID

Organism: Homo sapiens
Source: Enrichr library Rummagene signatures
Set type: gene sets mined from supplementary tables of open-access papers
Resource: https://rummagene.com/

Labelled down (585):
HDAC3, RPL26L1, RPL18A, TXN, PSMB4, TOMM5, UBL5, RHOA, RPS13, PNRC2, AK2, ARPC4, ATP5MC2, ATP5F1A, BUD31, RPS8, RPS29, CTSC, TRPV2, ADA, RPS18, HLA-DQB2, PRELID1, TNFAIP3, RPL26,
NUBP1, HMGB2, SMN1, PPP1R16B, PAICS, NXT1, CCR7, EHD4, CD79B, VOPP1, HNRNPCL2, RPL13A, ANKRD37, UQCRH, IRF5, EIF3G, TUBB, USP18, AIMP1, CHCHD2P9, BABAM1, DDX39A, APOL2, LPXN, HMGA1,
PFDN1, CMPK1, GAPDH, EDEM1, TIFA, CD82, GBE1, GEMIN8, PHB2, CD300A, APEX1, RFXANK, RPS7, AK4P3, LRPPRC, CCT4, LCP1, MTHFD1, VDAC3, XRCC6, TIMM9, EIF3D, HSPE1, PHB1, CSK,
RPS3A, IRF8, CCND2, EAF2, RPS15A, EOLA2, RPLP0, NFKB2, GPN3, APIP, SDHC, SLC25A5, ATP5F1C, GRB2, ARPC5, ABI3, EEF1A1, RAB9A, EIF3L, UFC1, RPL19, NDUFB3, TYMS, DUSP2, MMADHC,
ACTR2, P2RX5, LGALS9, PSIP1, SF3B5, RPS19, NSA2, TRIAP1, SASH3, EIF3H, RPL24, LY86, APOBEC3D, WBP11, KARS1, CD74, RPS10, HLA-DRA, ARHGDIB, PLGRKT, TMSB4X, RPL23, HNRNPD, SS18L2, SUMO2,
DRAM2, LYPLA2, HLA-DRB5, ACTB, RPS4X, CCDC69, ARPC1B, LYPLA1, BAK1, LDHB, ANXA6, SEPTIN6, BTG1, USP41P, CD52, ADPRH, SUB1, HLA-DRB4, RNGTT, TMEM243, PFN1, VDAC1, HNRNPAB, GM2A, FUNDC2,
SHLD1, ARID5A, NPM1, TMEM126A, NIT2, APOL1, SNX8, SEC61B, HMGN2, TVP23B, PIM2, ENTPD1, NT5C3A, DYNLL1, PSMG2, SZRD1, RNF181, B4GALT6, NEK6, LGALS9C, PSMD4, PDAP1, TOMM7, OLA1, RILPL2,
ST13, CTNNBL1, FRG1, MRPL9, APOBEC3H, RPL12, LDHA, HNRNPC, EBI3, HAUS1, ATF4, UBE2I, MPG, RELB, SEMA7A, CCT8, HAUS4, SETSIP, HLA-DRB3, NHP2, TBCA, POLR2G, SEC61G, CCNG1, EIF2S2,
RPL10A, RAC2, EIF3K, THOC3, ETF1, ADH5, UBXN1, PRR13, MRPS33, PSME1, NUDT1, ABRACL, CBX3, MOB3A, RPS6, TPM3, PSMA1, CKS2, B2M, HMGN3, PSMB8, RPL5, FBXO6, SPCS1, RPS2,
CUTC, DBI, RPL6, RBIS, TMA7B, RPL7, LLPH, GPR183, KTI12, NDUFA9, CAPZB, PSMB9, NACA, IGBP1, ARPC2, CAP1, NUS1, RBX1, CLNS1A, DCPS, IQCB1, EIF5A, PEX2, C1D, PTPRCAP,
NME1-NME2, UBE2NL, COX17, APOBEC3G, LAP3, ACADM, HIKESHI, PABPC1, MDFIC, RPS14, NSMCE3, UQCRFS1, FCMR, ZNF318, UBE2N, RPS27, UBALD2, ATP5PO, HNRNPM, RAB11A, UBE2S, NFKBIE, RPL36A, EIF3F, RPS27A,
PABPC3, CD83, TNFAIP8, LYRM4, SDHD, HSPD1, RPS12, SFT2D1, RAN, SNRPA1, PCBP1, RPS5, ERH, BTK, LBHD1, PPIA, EXOSC1, LSM1, RPL27, LYSMD2, DPH5, LSM6, CDC26, PTMA, RINL,
DNAJC8, HNRNPA1L2, ILRUN, SWAP70, YWHAZ, LAT2, RAB5IF, RPL11, GTF3C6, HMGB1, RPL14, HVCN1, SNX25, PCNP, ACTG1, NBEAL1, BAX, SERPINB9, NCBP2L, TCEA1, BRMS1, RNF5, RPL34, SET, PCBP2,
HAUS2, PRDX1, FASTKD1, CLIC1, DAP3, UBE2J1, MX1, RWDD4, DOK1, BCL2, RGS10, RASGRP3, ACAT2, RFTN1, RPL37A, UQCRHL, RPS9, PGAM1, SNRPGP15, APOBEC3B, PPIB, FAU, MAP4K2, SELENOH, ST13P5,
SLC25A3, RPL32, MRPL47, RPS15, RPL15, PTPN6, GNA15, KHDRBS1, NOP16, DGUOK, JTB, CD40, RBM3, GDI2, EIF4H, NCBP2, PGAM4, OXA1L, MRPL10, RPL18, HLA-DQA1, TVP23C, CHCHD2, MX2, RPLP0P6,
PI4K2B, RPL37, SYNGR2, ATP5MGL, AGPAT5, YWHAQ, MCTS1, PABPC4, EIF3I, GSDME, BTF3, RPS20, ATP5PB, HSPA5, LGALS9B, TPI1, EIF4B, SMIM26, PGK1, NT5DC1, TOMM22, EEF1A1P5, RPL29, OSTC, RPL37AP8,
TCP1, PARVB, RPL23A, LSM8, MAPKAP1, DDT, RPL3, SNX11, AK6, PRPF31, HLA-DQA2, MBD2, TNIP1, DUSP5, GSTP1, LSM2, HLA-DQB1, MCUB, RAP1A, SRP9, UQCRFS1P1, MSC, RSL24D1, MRPS18A, OAS2,
PPP1CA, NOL7, HILPDA, MKNK2, NME2, MRPS6, MRPS18C, ITPA, CD53, UBA52, BST2, EIF3C, TFEB, ZPR1, AK4, TGIF2, HLA-DOA, CDC42, PSMD13, CLPP, SNRPG, SRP14, TMSB10, YBX1, PPA2,
DHFR, MSL3, RGS16, RPL22, C1QBP, GNG5, EIF3M, SNX5, BNIP3, MRPL3, LSM12, RPLP2, PPA1, FNBP1, ELOC, MRPL17, ATP5MC3, HSD17B7, NOA1, USP10, DARS1, TMA7, UBE2L6, CHMP5, ATP5MG,
PDLIM1, ARPC3, PLA1A, SRSF9, BANF1, RRP9, HNRNPCL1, TUBA1B, DDTL, BZW1, HLA-DMA, DDB2, IRF7, NDUFB8, IGBP1C, LAPTM5, PLCG2, RPS25, APOBEC3F, HNRNPA1, SAP30, ZNF395, UBA2, RPSA2, RPL30,
NOB1, PDE6D, SUMO1, RGS1, MRPL4, HNRNPCL4, RPS3, CHCHD3, GPI, EIF3CL, UBE2E1, ST13P4, HNRNPA1L3, EEF1B2, ME2, RPL22L1, IMMT, PSMA6, RPL36AL, CTSH, RNF4, PSME2, SLC2A5, INSIG2, TPT1,
SELENOT, GTF3A, NOP10, ANP32B, PSMB10, DHFR2, MIF, FERMT3, RAB33A, OST4, TMEM230, FDPS, IMPDH2, RACK1, EOLA1, DNAJB11, CIAO2A, GTF2E2, NAP1L1, EIF5AL1, NFKB1, ARF6, PA2G4, HLA-DRB1, SERBP1,
SMN2, CIAO2B, SINHCAF, GNG5B, RRAS2, CCNB1IP1, RPSA, QARS1, ATP23, PTK2B, RPL27A, ENO1, LSM7, TSPAN33, HNRNPK, CCT6A, IL2RG, EIF3E, SNRPD2, TRAF1, AIP, TVP23C-CDRT4, NME2P1, GLRX3, RPL7A,
LAMTOR5, SEC11C, ZNF22, DCTD, IFI35, CORO1A, TPT1P8, COX7A2L, BATF, MRPL16

Study: PMC6961210
